Organism: Homo sapiens
Source: ChEA3 tissue library, hematopoietic
Content: genes co-expressed with the factor in samples of this tissue

Co-expressed genes (300):
AKAP17BP, RP11-416H1.1, AMZ2P2, RP11-494O16.3, ELMO2P1, SOX10, CYCSP23, C1GALT1P2, TMPOP2, RPL7L1P5, DCSTAMP, FLVCR2, ALOX12P2, LYPLA2P1, PHTF1, FABP5P5, ERVFRD-3, CNOT7P1, CTD-2533K21.1, SPRYD3, NUFIP1P1, RP11-215D10.1, RP11-436P7.1, KRT8P25, GNB3,
TFF1, RP11-584P21.4, CRYL1, C1DP5, ABHD4, ICE2P1, AURKC, AC012354.8, SSR4P1, RP11-77P16.1, XXCOS-LUCA11.5, PIP5K1B, PMPCAP1, CFAP100, RTP3, CCDC169-SOHLH2, MAPRE2, RAP2B, ZNF835, CTBP2P5, OR4G4P, QTRT2, MTND1P29, RP11-778D9.9, CTNNA1,
MTND1P8, LNP1, NSUN7, MTCO1P17, PHACTR2, DTD2, KRT8P20, FRMD4B, C1QTNF3, CEP57L1P1, MORN1, ALG11, TEAD4, EIF2B2, RP11-3K16.1, ACTG1P23, OR7E37P, RP11-17G11.1, RP11-268I9.1, WDR93, ERCC4, GRIN3A, MOB3B, AP000797.2, FAM110B,
RP11-474D14.2, RP11-30K9.1, STKLD1, LRRC9, HSD3B7, SDHD, RP11-69L16.5, RP11-295P9.2, ICE2, BEX5, CTB-60B18.23, ELP3, CTBP2P6, HSP90AB3P, SOHLH2, ZNF215, PSMC1P7, ERCC2, RP11-886H22.1, XYLB, MICU3, ARL13B, AC068134.10, AP000354.2, CETN4P,
TRAV8-5, CGB1, PLA2G4F, CD24P2, RP11-118H4.1, AP000445.1, HMGN2P47, EEF1A1P11, HNRNPA1P73, RP11-79P5.10, RP11-613H2.1, PPP1CB, LOXHD1, PCDHGA7, AP000350.10, PBX1, RAX2, AC015922.7, RPS3AP5, ELF5, AC007000.10, MRPS21, ACTG1P15, CES4A, ANAPC15,
DFFA, RP11-778D9.4, AC136289.1, RPS3AP26, RPS11P5, MRPS21P6, RP11-355O1.7, RPL7P6, DRC5, ACSM3, RPS3AP6, MAPK6P3, TIGD7, BX255923.2, EEF1A1P22, FNBP1L, POLR1C, OR5AM1P, RP11-58K22.2, RP11-220I1.4, LRRC8E, RPS23P9, RPL23AP2, RPL7P9, PPP1R14BP2,
RP11-462B18.1, MTHFD2P7, AGAP13P, RPL21P120, RPSAP15, CTD-2528L19.4, ZNF222, MORN4, EEF1A1P19, RPL12P24, RPL21P119, SPATA31A1, STON2, RP11-444E17.6, CENPS-CORT, NPM1P18, IGSF21, PRKG2, RPSAP9, RPL12P8, TERB2, AL590235.1, RP11-51O6.1, UBE2V1P2, HNRNPH2,
EEF1A1P6, RP11-323I15.2, SAP130, BRAP, RP11-462D18.2, RP11-613M10.8, RP13-585F24.1, AC010468.1, EEF1A1P8, STRA6, LDAF1, MOGAT3, SLC4A5, GNPATP, RPLP0P6, RP4-706A16.3, TCEAL7, RP11-92K2.2, NIFKP8, RP11-175B9.3, ADAM29, ZNF551, LGI1, APIP, PJA2,
EEF1A1P13, RPSAP12, CTD-2192J16.15, FRA10AC1, AC019084.7, ZNF620, RP5-1099D15.1, HLA-N, RP11-529J17.5, AC005042.1, AC006499.9, AC007322.5, AC008622.1, AC008641.1, AC011380.1, AC012363.1, AC016734.1, AC018902.1, AC022210.1, AC026449.1, AC055866.1, AC069499.1, AC073130.2, AC091304.1, AC098784.1,
AC104581.1, AC105009.1, AC126407.1, AL049872.1, AL138751.1, AL158839.1, AL356135.1, AP001888.1, CR759815.1, CR847794.1, CT476828.15, CT476828.7, CT476828.8, CTD-2031P19.4, GU182354.5, GU182358.3, HCG19P, IGHD1-1, IGHD1-14, IGHD1-20, IGHD1-26, IGHD1-7, IGHD1OR15-1A, IGHD1OR15-1B, IGHD2-21,
IGHD4-11, IGHD4-17, IGHD4-23, IGHD4-4, IGHD4OR15-4A, IGHD4OR15-4B, IGHD5-12, IGHD5-18, IGHD5-24, IGHD5-5, IGHD5OR15-5A, IGHD5OR15-5B, IGHD6-13, IGHD6-19, IGHD6-25, IGHD6-6, IGHD7-27, IGHV1OR16-2, IGHVIII-22-2, KRT18P53, NMTRS-TGA3-1, RP1-66C13.2, RP11-145M9.2, RP11-157B13.10, RP11-23E10.5,
RP11-324E6.8, RP11-395E19.5, RP11-432M8.4, RP11-435I10.6, RP11-467N20.8, RP11-552E4.4, RP6-166C19.17, RP6-166C19.18, RP6-166C19.20, RP6-166C19.23, RPL41P5, TRBD1, TRDD1, TRDD2, TRDD3, TSPY16P, USP9YP22, USP9YP24, WI2-1043J20.1, GS1-388B5.8, TSPY21P, FXYD6P3, RP11-627K11.5, RP11-17E15.1, AC087651.1

Transcription factor: ZNF133 (zinc finger protein 133)
